Organism: Homo sapiens
Source: miEAA, NPInter mature

microRNAs (4):
- hsa-miR-148a-3p
- hsa-miR-4268
- hsa-miR-4287
- hsa-miR-609

microRNA set: MN1
